Organism: Homo sapiens
Source: Enrichr library CCLE Proteomics 2020
Set type: proteins with high abundance in a cell line or tissue by mass spectrometry
Resource: https://portals.broadinstitute.org/ccle

Genes (854):
GHDC, KBTBD7, ARMH3, CYP20A1, MYCBP2, OARD1, SLC43A2, RHOT1, EIF4E, RAP2A, GIMAP4, SLC25A33, RAB6C, MRPL9, DCAF12L1, SCYL3, TEP1, COPB2, MIPEP, DIAPH1, TBC1D23, AREL1, NAA16, CCL20, LENG9,
ADAP1, HEATR5B, ATP10A, TC2N, PKLR, BROX, SPCS2, SNX2, TM9SF2, MTIF3, AP5S1, PTCD3, TATDN3, SERPINF2, PELI1, RPS14, RNF141, AZGP1, SLC25A19, ARMCX3, SEC61A1, ALG2, RPS4X, ACOX1, PARP4,
XRCC5, DIS3, PDCD10, DIAPH2, LCK, STX5, HSPA5, CEMIP, FBXW5, DOCK6, GSTT1, HLA-A, UBR2, PARP14, NEK3, LIMK2, CDHR2, SLC46A3, PRKCA, TGFBR1, LRRC59, MRPL57, TSPAN8, FASTKD1, MSH3,
RARS1, ALG11, CYBA, ADCK5, LPXN, PIGA, RPL35A, TMED9, OGDHL, AP4M1, RCE1, ALG1, PRKAG1, RUSC1, COG2, COPS5, ADGRV1, ZNF260, MARK2, KIFAP3, CARS1, RPL7L1, RHOT2, VPS51, RPL10,
SETD9, DGUOK, PRSS1, MRPL21, ATP11A, HLA-DQB1, LRBA, TTLL12, ATG4D, ALK, PTEN, FCSK, MYO1E, HEXD, PAK6, GHITM, PON3, PLCXD1, MED18, PLGRKT, GPR180, PAFAH2, TMEM126A, PRSS2, ZNF564,
ATM, SLC5A1, ATP5MC2, EXOC4, IDE, FNDC3A, PREX2, SPCS3, PI4K2B, RAB19, COG1, DDX1, FCGRT, ETFB, PRIMPOL, SFR1, RPL22, MAP3K1, ZC3H12C, CPPED1, APOBEC3D, COPE, ALDOB, EHHADH, SREBF1,
NAXD, SAMD9L, CTSB, MYO1A, MTHFSD, CAB39, CTNNBIP1, PEX16, ALG5, MTOR, RPL27, SEC61B, MRPL44, ZNF484, ABR, TRABD, TMC4, REEP5, ACE, CANX, SYPL1, GALNT3, MYO18A, TBPL1, DKC1,
DPY19L3, NUP85, PTPN3, RAB11B, QTGAL, TUT7, PPCDC, PRDM8, COPG1, RAB5IF, TXNDC11, KCNQ1, PTPDC1, ANKRD18B, TMPRSS2, ASGR1, PSMB2, MST1R, SNX1, NUP160, EHD4, ARL13B, PAN3, TTBK1, CLRN3,
CCPG1, PLA2G2A, COG5, RPL3, IFI35, RNASEL, MVP, AOC1, USP32, TMEM186, UNC93B1, VPS33B, CAPN1, LFNG, TP53RK, RNFT2, USP20, RBP2, DNAJA4, DVL1, RPS27L, SUCLA2, MRPL19, MRPS10, RPS18,
PTPMT1, POP4, NSUN3, BTD, QSOX1, TSPAN14, TMC5, SELENOO, ARHGAP8, BET1, ATP12A, MICU1, NUDT12, PPP1R7, KIF21B, DISP2, DDX6, DMAC1, HTATIP2, TMEM63A, TRIM25, UBE3B, FAM120A, GMDS, MRPL48,
PARP16, EXOC7, ITPRIP, TICAM2, VPS36, PDE1A, RAC2, C1GALT1, POTEI, MICU2, CHUK, DENND11, PPP2R5A, UBL3, TRAF5, SKIC3, FAM3A, SAMD8, EPHB3, EIF2S1, COPZ1, LGALS4, ITGB4, MTRF1, IARS1,
ARCN1, NT5C3A, MRRF, SURF1, CDH19, SQOR, TMEM168, SLC50A1, CPNE6, PSD4, GDPGP1, SH3TC1, ARRDC1, ITGA1, HBS1L, COX18, ARHGAP27, TMED2, VPS16, LTN1, ELP6, STT3A, EIF2S3, CLN5, NADK,
SPX, VPS11, GSTK1, DGAT1, SCRN3, DNAJC3, AKAP10, EMC1, AKT2, ZDHHC21, MAP2K2, CBR4, EFHD2, NSUN4, MLXIP, AGO2, STEAP2, SPPL2B, FGFR4, COG8, AP1S1, EXOC8, MYO5B, ERN2, ERAP1,
GTPBP2, POP5, ITPKA, FBH1, MCF2L, SLC39A4, ABCC8, SSR4, IFT80, PLCD3, ISG20, QTMAN, CLDN12, COX14, MRPS15, SULT2B1, CTSS, MRPS33, SPHK2, GAN, MAP3K5, FIBP, PELO, AKR1C4, PFKFB2,
VDAC1, ITGA6, WFS1, NAA35, ATP9A, EIF3D, TMEM222, MTIF2, STARD10, STYXL2, GRB7, B3GALT5, SLC25A35, AP2M1, MLYCD, MAGT1, AIFM2, CHST12, RB1, SLC25A12, RGS14, MTM1, SEC23B, MGAT2, COPS7A,
ANKRD22, SLC9A8, TM9SF3, ARAP2, TCN2, TUBGCP4, ETFDH, XPO4, RAB11A, TTC39B, ABCB7, ACSF3, KIAA0232, RPN2, CLYBL, EXOC2, SYNJ2BP, LCN2, AGPAT2, ITLN2, SETD3, ARHGAP26, GUCY2C, TCF7, AKR7A3,
SPAG17, AMPD3, GALK2, H6PD, SLC25A11, ABHD17C, SBF1, MTHFR, CPEB4, PERP, AMDHD1, NT5C2, SPG21, KNTC1, ECH1, FUT3, GALE, SAMD9, PIWIL1, CANT1, MAN1B1, GPR108, RACK1, RPL18A, ADGRB1,
FRY, MAPK6, MAPKAP1, TMEM167B, H2BC14, VPS41, CLEC16A, TMPRSS4, NYNRIN, PEX2, CCDC138, PTPRJ, SPTBN4, MGAT1, IBA57, COPS2, UGT1A9, SLC39A7, GCN1, KICS2, PRKCE, RAB20, BRI3BP, MYO7B, ARL8B,
STT3B, AP1G1, USP25, HPS1, FRK, GET4, KLHL25, MYO15B, FHIP1B, TPP2, JMJD7, ARPC4, PROS1, NANS, SMOC2, PCIF1, NBEAL2, EML2, WDFY3, HERC6, LMAN2, ABCC3, CNOT11, DNM3, IGFN1,
MTCH2, PSMB8, RPS3, MRPL10, MRPL20, KCNAB2, POC1B-GALNT4, IQGAP1, CAPN5, SAMD12, TMEM9B, UNC45A, RINT1, CARNMT1, GPHRB, MAN2A2, USP43, TAMM41, AACS, MRPL22, TST, ARF3, SYS1, TALDO1, H1-0,
UFM1, C8orf76, SCAMP2, AP4E1, ARFGAP2, TPRKB, MRPL33, ZNF627, ASB7, VAV2, ADCK1, SLC12A7, GALNT7, TUBGCP3, NMI, PGGT1B, VPS26A, CLCN3, FUT8, GK, NPR3, PRSS3, NIBAN2, NDUFB5, HSD17B11,
HSD17B2, THG1L, CNOT6, NSF, STS, TBCC, FERMT1, SRD5A3, GPRC5C, ZNF587, COMMD4, CRYL1, RALGAPA2, IMMP1L, LGALS3BP, NELFB, STARD9, TMEM161A, MBOAT2, NGEF, LCMT2, ACSL5, MRPL27, OXA1L, ATP1A1,
RPS3A, GPS1, MGAM, DCAF5, SAMM50, ZNF93, TMEM165, SEL1L3, CMTR2, VWA8, GOSR1, LARS1, GLCE, SRP14, PUDP, RAB40C, HDAC4, PADI1, MBNL3, TBC1D22A, ARF6, REM1, CSNK1E, HUS1, RPL8,
VPS33A, MRPS30, APOL6, TUBGCP5, CPT1A, SHPK, PTBP3, CHID1, PTPA, CPTP, IFFO2, ARFGEF1, FLAD1, ELMOD2, HSD17B12, MAN1A1, ZNF100, VPS18, PRKCB, SPG11, SEC14L1, TMED3, NT5E, ORMDL2, ATP8B1,
TBC1D8B, ZNFX1, IFT88, VPS25, DCTD, TSG101, VPS50, TTC9, SLC33A1, PGAP3, ENTPD5, DARS1, AP1M2, YIPF3, PRKAA1, MED12L, PDK3, LNX1, MTMR10, RNPEPL1, ABCD4, GBP2, EPRS1, NSMCE1, ITFG1,
EPB41L1, TUBGCP2, AP2B1, GTPBP10, AP3M1, SYT11, NF1, COPB1, MLX, CDS1, RPS17, ATP6V1C1, CLVS2, TENT5A, ST6GAL1, ANO1, SLC9A3, CD9, SAYSD1, CBX6, TARS1, DIS3L, SLC30A5, ARV1, RGS3,
SLC25A46, MGAT4A, FCRLA, ETF1, EIF4E2, SYNGR2, AP1G2, LRCH1, RPL11, TBC1D8, MIA2, SEC22A, SURF4, NEDD9, UFSP2, FBXL18, NQO1, IDH1, VIPAS39, PLEKHG4, FAM3B, PTPRN2, OSGEP, ATP11B, KIAA2013,
GCLC, CSNK1G1, USP40, GOT1, RPL37A, DARS2, DHRS3, KALRN, NAPRT, GDPD1, IDH3B, KLHL24, LY75, COPG2, GNPDA1, GSTZ1, PRRC1, AFG1L, PLA2G4F, SLC44A4, NAA50, ARFRP1, RAD9A, SFT2D2, COPS3,
COQ9, WASHC5, CASP8, PIK3CB, PLS1, TBC1D22B, LRRC57, DECR1, SIX4, TNK1, ENC1, VPS53, TMED10, BABAM2, ZFP62, TNS4, SEC24D, FEM1B, EXOC5, BMP7, TCIRG1, PSMB1, WDR19, VPS54, ARFGEF2,
SIRT7, SESN1, COXFA4, TM9SF1, ACTR2, TOR2A, VMP1, CLCN5, SEC24C, MACROH2A1, ZNF823, TRIM6-TRIM34, PAN2, MFSD8, AP1B1, ZNF195, ELMO3, RABL2B, GUF1, OGDH, GMPPA, MLXIPL, EXOC6, SGPL1, NAT1,
PCTP, GJB2, NMNAT1, JTB, FMN1, GSDMB, RAB4A, GPATCH2L, RPS23, MGAT3, SDCBP2, INTS7, MT-CO2, HGD, DEPTOR, ITIH1, RAB6A, RPS10P5, HSPA12A, PLPP2, UBR1, MGAT5, PEX7, SERPINB5, COG4,
ARL1, PHACTR3, KLK6, PPCS, CST7, GBF1, NCBP1, ANXA2, RDH10, ABHD13, TTC39A, POLM, TOP3B, HSDL2, TNNI3K, AP1S2, RRAGB, NMD3, GOT2, GIMAP2, ODR4, RPS19, SLC25A36, PRKCG, TRERF1,
COPA, DOP1B, ACADVL, RAB4B, MMAA, ARFIP1, SGK2, C17orf75, UEVLD, STK39, ZFPL1, GNPAT, ABCC2, GFPT1, FUT4, EXOC1, MRPL3, HMGCS2, ENTPD4, SOX17, SIPA1, USH1C, MT-CO1, SEC11A, DMAC2L,
RPS6, TMEM62, OSBP, GMPR2, SHC4, MYD88, DEPDC5, KYAT1, MOB2, LGALS9C, TGIF2, PGAP4, RBM47, ACSL1, RASA1, DGKQ, GCNT3, GLB1L3, DTX2, FCGBP, BDH1, COG3, DAD1, AGFG2, ARHGAP4,
GPA33, IFT140, ATP1A3, RAB9A

Gene list: COLO205 LARGE INTESTINE TenPx20
